terminal cell fate specification, open tracheal system
Drosophila melanogaster, Gene Ontology annotations

The process in which a cell in an open tracheal system becomes capable of differentiating autonomously into a terminal cell in an environment that is neutral with respect to the developmental pathway; upon specification, the cell fate can be reversed. Terminal cells send long and bifurcated hollow branches toward target tissues to allow oxygen exchange.

Identifier: GO:0035154
Synonyms: terminal cell fate specification
Parent terms: is a epithelial cell type specification, open tracheal system
Aspect: biological process
Evidence codes: HMP high-throughput mutant phenotype; IMP mutant phenotype

Genes annotated directly (4):
- btl (breathless): involved in, HMP PMID:21750678; IMP PMID:26342211
- hh (hedgehog): involved in, IMP PMID:24931604
- pnt (pointed): involved in, HMP PMID:21750678
- seq (sequoia): involved in, IMP PMID:21693579
